Organism: Homo sapiens
Source: Enrichr library BioPlex 2017
Set type: proteins that physically interact with the named protein or belong to its complex
Resource: http://bioplex.hms.harvard.edu/

Genes (13):
MRAP2 RUBCNL NR4A1 GOPC MANSC1 ENDOG NOLC1 NCR3LG1 GRK5 TNFRSF1A SPMIP4 CD83 GPR183

Gene list: GRK6
